# NOD1/2 Signaling Pathway

Organism: Homo sapiens
Source: Harmonizome dataset Reactome Pathways 2014
Set type: pathway

Genes (31):
BIRC2, BIRC3, CARD9, CASP1, CASP2, CASP4, CASP8, CASP9, CHUK, CYLD, IKBKB, IKBKG, IRAK1, IRAK2, ITCH, MAP2K6, MAP3K7, MAPK11, MAPK12, MAPK13, MAPK14, NOD1, NOD2, RIPK2, TAB1,
TAB2, TAB3, TNFAIP3, TRAF6, UBE2N, UBE2V1

Link: http://www.reactome.org/PathwayBrowser/#/R-HSA-168638
